regulation of organelle assembly
Rattus norvegicus, Gene Ontology annotations

Any process that modulates the frequency, rate or extent of organelle assembly.

Identifier: GO:1902115
Parent terms: is a regulation of organelle organization; is a regulation of cellular component biogenesis
Regulates: regulates organelle assembly
Child terms with annotated genes: regulation of cytoplasmic mRNA processing body assembly (7); regulation of centriole replication (21); regulation of cytoplasmic stress granule assembly (12); regulation of spindle assembly (30); regulation of kinetochore assembly (3); regulation of postsynaptic specialization assembly (30); regulation of cilium assembly (93); negative regulation of organelle assembly (54); positive regulation of organelle assembly (96); regulation of extracellular exosome assembly (6); regulation of cardiac myofibril assembly (1); regulation of autophagosome assembly (47)
Aspect: biological process
Evidence codes: IBA biological aspect of ancestor; IEA electronic annotation; ISO sequence orthology

Genes annotated directly (6):
- Atg5 (autophagy related 5): involved in, IEA
- Nf2 (NF2, moesin-ezrin-radixin like (MERLIN) tumor suppressor): involved in, IBA
- Rdx (radixin): involved in, IBA; IEA; ISO
- Ezr (ezrin): involved in, IBA; ISO
- Msn (moesin): involved in, IBA; ISO
- Vps11 (VPS11 core subunit of CORVET and HOPS complexes): involved in, ISO

Further genes annotated to more specific terms (240):
Entr1l3, Dynll1, Htt, Npm1, Hsf1, Cyld, Chmp2a, Ehmt2, Kif24, Eef1a1l2, Syne2, Usp33, Dnm2, Cul3, Kat2b, Rab1b, Numa1, Nup62, Dync2li1, Cnot6, Mtm1, Dcdc2a, Cnot1, Arhgef9, Akt1,
Tbc1d7, Mphosph9, Rab29, Saxo6, Ccp110, Chmp1a, Hap1, Hspa1a, Tmem67, Sass6, Becn1, Cep135, Limk2, Pikfyve, Ift20, Cdk10, Mapk15, Ripor2, Wipi1, Chmp2b, Snx30, Poc1b, Styxl1, Chmp4c, Cpap,
Rbm14, Gpsm2, C9orf72, Ube2m, Cntrob, Ccsap, Moap1, Syne1, Dynlt2b, Cnot6l, Dzip1, Crocc, Nptxr, Eef1a2, Katnip, Odf2l, Stam, Mark4, Spice1, Pip4k2b, Ptprs, Ccdc15, Septin7, Ubap2l, Map4,
Wdr45, Chmp4b, Iqsec2, Atmin, Wdr44, Trappc12, Entr1l1, Hnrnpu, Kat2a, Pan2, Rnf4, Il1rap, Prickle2, Prkaa1, Nlgn1, Lrfn4, Vps4b, Patl2, Kctd10, Fgfr1, Gsk3b, Nrxn1, Mtor, Evi5l, Sec22b,
Ift140, Tchp, Smad4, Caprin1, Pqbp1, Ccdc88a, Mfn2, Phf23, Chmp3, Trim32, Cep128, Tbc1d12, Sdccag8, Dync1h1, Mcidas, Sh3glb1, G3bp1, Ttbk2, Entr1l2, Fuz, Rabl3, Atg3, Rbx1, Snx7, Chmp1b,
Rab3gap1, Prickle1, Grid2, Eef1a1l1, Sdc4, Cep295, Smcr8, Tapt1, Ubqln2, Lats1, Gdi2, Ptprd, Yap1, Pip4k2c, Sipa1l1, Ulk1, Atm, Rab11a, Nupr1, Stx18, Lrrk2, Cep76, Chek2, Septin9, Saxo1,
Chmp6, Nme4, Caskin1, Cep120, Cep97, Wrap73, Mak, Plk4, Rabep2, Tmem216, Adamts16, Noto, Senp6, Ppp1r35, Lrsam1, Rnf5, Chmp5, Stil, Marchf7, Eml3, Snx4, Fez2, Pip4k2a, Trim37, Drg1,
Atg7, Cdkl5, Tsg101, Abl1, Cbln1, Odf2, Entr1, Arhgap35, Lrrtm1, Igf2bp1, Usp10, Ralb, Tbc1d30, Cdkl1, Mir20a, Mtmr3, Chmp7, Mns1, Tesk1, Ift88, Rab11b, Spag5, Plk2, Snx18, Cnot2,
Sdcbp, Fez1, Tmem39a, Sdc1, Odad3, Cav3, Lrrtm2, Pdcd6ip, Rab10, Lrrc4b, Scfd1, Rab3gap2, Ptk2b, Hspa1b, Eef1a1, Bbs4, Prkaa2, Pink1, Lrfn1, Cdk5rap2, Atg2a, Gap43, Arf4, Cript, Saxol1,
Rab11fip3, Lima1, Wnt5a, Elapor1, Rp1, Tbc1d14, Pan3, Tpr, Plk1, Zmynd10, Kctd17, Luzp1, Lpar1, Nat9, Hif1a
